# Choroid plexus carcinoma

Organism: Homo sapiens
Source: Enrichr library Rare Diseases AutoRIF Gene Lists
Set type: genes associated with a disease
Resource: https://amp.pharm.mssm.edu/geneshot/

Genes (76):
CEACAM5, MAP1LC3A, APP, RAF1, NOTCH3, TP53, FGF2, EPOR, ERBB2, VHL, MARCO, NOTCH1, OTX2, MKI67, MIP, CISH, BRCA2, BRCA1, RB1, NOTCH2, PDGFRB, MAP1LC3B, RAD54L, BAD, AQP1,
EPO, HDC, BRAF, IVD, TTR, HES5, NOTCH4, PGP, SRI, MSH2, GAN, MYCN, ASXL1, KY, TNF, PMS2, MSH6, NFYC, GADD45A, IDH2, HES1, VIM, OLIG2, MGMT, SMARCB1,
MLH1, SOX2, MAP2K1, STAT3, EFS, GFAP, AGA, MTOR, GLI2, ACP3, OSCAR, MIB1, POLE, PALM, E2F1, PCNA, CGA, TAF12, MYC, BCOR, NES, AFP, ATRX, PDGFRA, PTEN,
HTR2C
